microRNA set: PIBF1
Species: Homo sapiens
Database: miEAA, NPInter mature

microRNAs (16):
hsa-miR-10b-3p, hsa-miR-889-3p, hsa-miR-93-3p, hsa-miR-372-3p, hsa-miR-1244, hsa-miR-22-3p, hsa-miR-20b-3p, hsa-miR-4290, hsa-miR-613, hsa-miR-106b-3p, hsa-miR-661, hsa-miR-302b-3p, hsa-miR-302d-3p, hsa-miR-106a-3p, hsa-miR-4315, hsa-miR-4299
